# Malignant tumor of extrahepatic bile duct

Organism: Homo sapiens
Source: DisGeNET, all sources
Class: Neoplastic Process

Score below 0.1, mostly text-mined (14):
- APC (APC regulator of Wnt signaling pathway)
- ERCC1 (ERCC excision repair 1, endonuclease non-catalytic subunit)
- F2RL1 (F2R like trypsin receptor 1)
- HK2 (hexokinase 2)
- HLA-DOA (major histocompatibility complex, class II, DO alpha)
- MMP9 (matrix metallopeptidase 9)
- PTGS2 (prostaglandin-endoperoxide synthase 2)
- ST14 (ST14 transmembrane serine protease matriptase)
- TP53 (tumor protein p53)
- PROM1 (prominin 1)
- CD163 (CD163 molecule)
- MSLN (mesothelin)
- CD274 (CD274 molecule)
- PDGFD (platelet derived growth factor D)

UMLS: C0153453
